Organism: Homo sapiens
Source: Harmonizome dataset GeneSigDB Published Gene Signatures
Set type: PubMedID
Association: gene-PubMedID associations by PubMedID of publication reporting gene signature
Measurement: association by data aggregation

Genes (21):
- ANGPT2 (angiopoietin 2)
- CXCL8 (C-X-C motif chemokine ligand 8)
- FOS (Fos proto-oncogene, AP-1 transcription factor subunit)
- FOSB (FosB proto-oncogene, AP-1 transcription factor subunit)
- GJA1 (gap junction protein alpha 1)
- H19 (H19 imprinted maternally expressed transcript)
- IGF2 (insulin like growth factor 2)
- IL1B (interleukin 1 beta)
- IL6 (interleukin 6)
- JUN (Jun proto-oncogene, AP-1 transcription factor subunit)
- JUNB (JunB proto-oncogene, AP-1 transcription factor subunit)
- LIF (LIF interleukin 6 family cytokine)
- MYC (MYC proto-oncogene, bHLH transcription factor)
- NOS1 (nitric oxide synthase 1)
- NOS3 (nitric oxide synthase 3)
- RASSF3 (Ras association domain family member 3)
- S100B (S100 calcium binding protein B)
- SHC1 (SHC adaptor protein 1)
- SHH (sonic hedgehog signaling molecule)
- TGFA (transforming growth factor alpha)
- TNF (tumor necrosis factor)

Set: 15173083-Table2
Study: PMID:15173083
Link: http://genesigdb.org/genesigdb/signaturedetail.jsp?signatureId=15173083-Table2
